MPIG6B
Homo sapiens, miEAA, miRTarBase mature

microRNAs (10):
hsa-miR-1228-3p, hsa-miR-1972, hsa-miR-24-3p, hsa-miR-3178, hsa-miR-335-5p, hsa-miR-342-3p, hsa-miR-4284, hsa-miR-4650-5p, hsa-miR-500a-5p, hsa-miR-6499-5p
